MANSC1 (Homo sapiens): relations recorded in curated interaction databases

MANSC1 interacts with ABCA3 (IntAct/BioGRID) [PMID 28514442]; ACVR1B (BioGRID) [PMID 33961781]; ACVR2B (IntAct/BioGRID) [PMID 28514442]; ADCY6 (IntAct/BioGRID) [PMID 28514442]; ANKRD13C (IntAct/BioGRID) [PMID 28514442, 33961781]; APOE (IntAct/BioGRID) [PMID 28514442, 33961781]; ARRB2 (BioGRID) [PMID 33961781]; ATP7B (IntAct/BioGRID) [PMID 28514442, 33961781]; BET1 (IntAct/BioGRID) [PMID 28514442]; BMPR1A (IntAct/BioGRID) [PMID 28514442, 33961781]; CCPG1 (IntAct/BioGRID) [PMID 28514442, 33961781]; CDC6 (IntAct/BioGRID) [PMID 28514442, 33961781]; CDK17 (IntAct/BioGRID) [PMID 28514442, 33961781]; CLCN7 (IntAct/BioGRID) [PMID 28514442, 33961781]; CMTM4 (IntAct/BioGRID) [PMID 28514442]; DAGLB (IntAct/BioGRID) [PMID 28514442, 33961781]; DDR1 (BioGRID) [PMID 33961781]; DIP2A (IntAct/BioGRID) [PMID 28514442, 33961781]; DIRAS1 (IntAct/BioGRID) [PMID 28514442, 33961781]; DNAJB4 (IntAct/BioGRID) [PMID 28514442, 33961781]; DNAJB5 (IntAct/BioGRID) [PMID 28514442, 33961781]; DNAJB9 (IntAct/BioGRID) [PMID 28514442, 33961781]; DNAJC13 (IntAct/BioGRID) [PMID 28514442, 33961781]; EPHA7 (IntAct/BioGRID) [PMID 28514442]; EPHB4 (IntAct/BioGRID) [PMID 28514442, 33961781].
MANSC1 interacts with FGFR1 (IntAct/BioGRID) [PMID 28514442]; GRK6 (IntAct/BioGRID) [PMID 28514442, 33961781]; HBA1 (IntAct/BioGRID) [PMID 28514442, 33961781]; HBA2 (IntAct/BioGRID) [PMID 28514442, 33961781]; JAK1 (IntAct/BioGRID) [PMID 28514442, 33961781]; KIDINS220 (IntAct/BioGRID) [PMID 28514442, 33961781]; KLRG2 (IntAct/BioGRID) [PMID 28514442, 33961781]; LGR4 (IntAct/BioGRID) [PMID 28514442, 33961781]; LRP10 (IntAct/BioGRID) [PMID 28514442, 33961781]; LRP2 (IntAct/BioGRID) [PMID 28514442, 33961781]; MAP4K4 (IntAct/BioGRID) [PMID 28514442]; MARK2 (IntAct/BioGRID) [PMID 28514442]; MARK3 (IntAct/BioGRID) [PMID 28514442]; MARK4 (IntAct/BioGRID) [PMID 28514442, 33961781]; MBLAC2 (IntAct/BioGRID) [PMID 28514442, 33961781]; MINDY1 (IntAct/BioGRID) [PMID 28514442, 33961781]; MRM2 (IntAct/BioGRID) [PMID 28514442, 33961781]; MVB12A (IntAct/BioGRID) [PMID 28514442, 33961781]; MYC (BioGRID) [PMID 35013218]; MYCN (BioGRID) [PMID 35013218]; NDFIP1 (IntAct/BioGRID) [PMID 28514442, 33961781]; NFRKB (IntAct/BioGRID) [PMID 28514442, 33961781]; NISCH (IntAct/BioGRID) [PMID 28514442]; NMU (IntAct/BioGRID) [PMID 28514442, 33961781]; NOTCH3 (IntAct/BioGRID) [PMID 28514442, 33961781].
MANSC1 interacts with NRSN2 (IntAct/BioGRID) [PMID 28514442, 33961781]; NUCB1 (IntAct/BioGRID) [PMID 28514442, 33961781]; NUCB2 (IntAct/BioGRID) [PMID 28514442]; OCRL (BioGRID) [PMID 33961781]; OSMR (BioGRID) [PMID 33961781]; PI4K2B (IntAct/BioGRID) [PMID 28514442, 33961781]; PIK3CA (IntAct/BioGRID) [PMID 28514442, 33961781]; PIK3CB (IntAct/BioGRID) [PMID 28514442, 33961781]; PIK3R2 (IntAct/BioGRID) [PMID 28514442, 33961781]; PIK3R3 (BioGRID) [PMID 33961781]; PKN3 (IntAct/BioGRID) [PMID 28514442, 33961781]; PLEKHB1 (IntAct/BioGRID) [PMID 28514442, 33961781]; PLEKHH3 (IntAct/BioGRID) [PMID 28514442, 33961781]; POM121 (BioGRID) [PMID 33961781]; POM121C (BioGRID) [PMID 33961781]; PTPRF (IntAct/BioGRID) [PMID 28514442, 33961781]; PTPRS (IntAct/BioGRID) [PMID 28514442, 33961781]; RAB9A (BioGRID) [PMID 33961781]; RABGAP1 (IntAct/BioGRID) [PMID 28514442]; RBM14 (IntAct/BioGRID) [PMID 28514442, 33961781]; RELT (IntAct/BioGRID) [PMID 28514442, 33961781]; RHBDD1 (IntAct/BioGRID) [PMID 28514442]; RNF13 (IntAct/BioGRID) [PMID 28514442, 33961781]; RNF130 (IntAct/BioGRID) [PMID 28514442]; RNF149 (IntAct/BioGRID) [PMID 28514442, 33961781].
MANSC1 interacts with RNF34 (IntAct/BioGRID) [PMID 28514442, 33961781]; SACM1L (BioGRID) [PMID 33961781]; SBF1 (IntAct/BioGRID) [PMID 28514442, 33961781]; SDCBP (IntAct/BioGRID) [PMID 28514442, 33961781]; SIRT2 (IntAct/BioGRID) [PMID 28514442, 33961781]; SLC12A9 (IntAct/BioGRID) [PMID 28514442, 33961781]; SLC35F5 (IntAct/BioGRID) [PMID 28514442, 33961781]; SLC39A3 (IntAct/BioGRID) [PMID 28514442]; SMPD2 (BioGRID) [PMID 33961781]; SNX17 (IntAct/BioGRID) [PMID 28514442, 33961781]; SNX3 (IntAct/BioGRID) [PMID 28514442, 33961781]; SRC (BioGRID) [PMID 33961781]; STARD3 (IntAct/BioGRID) [PMID 28514442, 33961781]; STX5 (IntAct/BioGRID) [PMID 28514442, 33961781]; TAB1 (IntAct/BioGRID) [PMID 28514442]; TAB2 (IntAct/BioGRID) [PMID 28514442, 33961781]; TAF6L (BioGRID) [PMID 33961781]; TCAF2 (IntAct/BioGRID) [PMID 28514442, 33961781]; TOM1L1 (IntAct/BioGRID) [PMID 28514442, 33961781]; TP53I11 (IntAct/BioGRID) [PMID 28514442, 33961781]; TRAM2 (IntAct/BioGRID) [PMID 28514442, 33961781]; TSPAN3 (IntAct/BioGRID) [PMID 28514442, 33961781]; TTYH2 (IntAct/BioGRID) [PMID 28514442, 33961781]; USP32 (IntAct/BioGRID) [PMID 28514442, 33961781]; VAMP3 (IntAct/BioGRID) [PMID 28514442, 33961781].
MANSC1 interacts with VANGL1 (IntAct/BioGRID) [PMID 28514442, 33961781]; VANGL2 (IntAct/BioGRID) [PMID 28514442, 33961781]; VSTM1 (IntAct/BioGRID) [PMID 32296183]; VTI1B (IntAct/BioGRID) [PMID 28514442]; WDR44 (IntAct/BioGRID) [PMID 28514442, 33961781].